Organism: Homo sapiens
Source: GenCC gene-disease validity submissions

Genes (1):
- SCNN1B (sodium channel epithelial 1 subunit beta): definitive (autosomal recessive, Ambry Genetics)

Disease: pseudohypoaldosteronism, type IB2, autosomal recessive
Identifier: MONDO:0859317
